microRNA set: Pbx1
Species: Mus musculus
Database: miEAA, TransmiR Transcription factors precursor

microRNAs (142):
- mmu-mir-101c
- mmu-mir-103-2
- mmu-mir-106b
- mmu-mir-12181
- mmu-mir-12186
- mmu-mir-12195
- mmu-mir-12196
- mmu-mir-12201
- mmu-mir-128-1
- mmu-mir-1291
- mmu-mir-1306
- mmu-mir-133a-1
- mmu-mir-133b
- mmu-mir-148b
- mmu-mir-151
- mmu-mir-15b
- mmu-mir-16-2
- mmu-mir-1668
- mmu-mir-185
- mmu-mir-1933
- mmu-mir-195a
- mmu-mir-196a-2
- mmu-mir-1982
- mmu-mir-1b
- mmu-mir-206
- mmu-mir-208b
- mmu-mir-22
- mmu-mir-25
- mmu-mir-26a-1
- mmu-mir-2861
- mmu-mir-296
- mmu-mir-298
- mmu-mir-301a
- mmu-mir-3062
- mmu-mir-3067
- mmu-mir-3069
- mmu-mir-3075
- mmu-mir-3084-2
- mmu-mir-3092
- mmu-mir-3099
- mmu-mir-30a
- mmu-mir-30c-1
- mmu-mir-30e
- mmu-mir-3104
- mmu-mir-33
- mmu-mir-330
- mmu-mir-331
- mmu-mir-338
- mmu-mir-339
- mmu-mir-343
- mmu-mir-345
- mmu-mir-3473d
- mmu-mir-3473e
- mmu-mir-350
- mmu-mir-3572
- mmu-mir-3618
- mmu-mir-3960
- mmu-mir-3967
- mmu-mir-466q
- mmu-mir-486a
- mmu-mir-491
- mmu-mir-497a
- mmu-mir-497b
- mmu-mir-5100
- mmu-mir-5113
- mmu-mir-5118
- mmu-mir-5122
- mmu-mir-5133
- mmu-mir-5618
- mmu-mir-615
- mmu-mir-6236
- mmu-mir-6352
- mmu-mir-6391
- mmu-mir-6394
- mmu-mir-6399
- mmu-mir-6402
- mmu-mir-6539
- mmu-mir-671
- mmu-mir-677
- mmu-mir-678
- mmu-mir-6904
- mmu-mir-6905
- mmu-mir-6910
- mmu-mir-6931
- mmu-mir-6938
- mmu-mir-6943
- mmu-mir-6946
- mmu-mir-6949
- mmu-mir-6950
- mmu-mir-6954
- mmu-mir-6959
- mmu-mir-6960
- mmu-mir-6965
- mmu-mir-6966
- mmu-mir-6987
- mmu-mir-6998
- mmu-mir-6999
- mmu-mir-7001
- mmu-mir-7005
- mmu-mir-701
- mmu-mir-7017
- mmu-mir-702
- mmu-mir-7021
- mmu-mir-7028
- mmu-mir-7036b
- mmu-mir-7039
- mmu-mir-7043
- mmu-mir-706
- mmu-mir-7062
- mmu-mir-7067
- mmu-mir-707
- mmu-mir-7071
- mmu-mir-7073
- mmu-mir-7079
- mmu-mir-708
- mmu-mir-7085
- mmu-mir-7088
- mmu-mir-7089
- mmu-mir-709
- mmu-mir-7091
- mmu-mir-7119
- mmu-mir-713
- mmu-mir-7224
- mmu-mir-7231
- mmu-mir-7236
- mmu-mir-7648
- mmu-mir-7652
- mmu-mir-7656
- mmu-mir-7670
- mmu-mir-7680
- mmu-mir-7681
- mmu-mir-7688
- mmu-mir-7a-1
- mmu-mir-8095
- mmu-mir-8101
- mmu-mir-8106
- mmu-mir-8109
- mmu-mir-8111
- mmu-mir-8113
- mmu-mir-92b
- mmu-mir-93
- mmu-mir-9769
